# excitatory synapse

Organism: Macaca mulatta
Source: Gene Ontology annotations
Aspect: cellular component
Evidence codes: IBA biological aspect of ancestor; IEA electronic annotation

A synapse in which an action potential in the presynaptic cell increases the probability of an action potential occurring in the postsynaptic cell.

Genes annotated directly (1):
- SLC17A7 (solute carrier family 17 member 7): is active in, IBA | located in, IEA

Genes annotated directly: is active in, IBA (4):
AKAP5, SLC17A6, SLC17A8, SYNDIG1

Genes annotated directly: located in, IEA (10):
- CYFIP1 (cytoplasmic FMR1 interacting protein 1)
- DLG4 (discs large MAGUK scaffold protein 4)
- EIF4E (eukaryotic translation initiation factor 4E)
- FMR1 (Fragile X messenger ribonucleoprotein 1)
- ITGA3 (integrin subunit alpha 3)
- NETO1 (neuropilin and tolloid like 1)
- NLGN3 (neuroligin 3)
- NLGN4X (neuroligin 4 X-linked)
- SHANK1 (SH3 and multiple ankyrin repeat domains 1)
- SYP (synaptophysin)

Further genes annotated to more specific terms (26):
GNAO1, GRID2IP, PLXNC1, PLXNA4, GNB5, C1QL1, CALB2, SHISA6, CADM3, GRN, CNTN6, PPFIA4, SORT1, CBLN1, CBLN3, PPP3R1, KCNJ3, C1QL2, CADPS2, SUSD4, SPTBN2, SHISA7, PLCB4, GRID2, MGLL,
KCNJ9

Identifier: GO:0060076
Parent terms: is a synapse
Child terms with annotated genes: parallel fiber to Purkinje cell synapse (18); asymmetric, glutamatergic, excitatory synapse (10)
